CPEB4 (Homo sapiens): relations recorded in curated interaction databases

CPEB4 interacts with ACTB (BioGRID) [PMID 26546435]; AGO1 (BioGRID) [PMID 29395067]; AGO2 (BioGRID) [PMID 29395067]; AGO3 (BioGRID) [PMID 29395067]; AIFM1 (BioGRID) [PMID 29395067]; AKAP1 (BioGRID) [PMID 34079125]; ALG13 (BioGRID) [PMID 29395067]; ANKRD17 (BioGRID) [PMID 29395067]; AP2A1 (BioGRID) [PMID 29395067]; ARHGAP32 (BioGRID) [PMID 29395067]; ATXN2 (BioGRID) [PMID 29395067]; BMI1 (BioGRID) [PMID 24457600]; BSCL2 (BioGRID) [PMID 33961781]; CC2D1A (BioGRID) [PMID 29395067]; CCDC77 (BioGRID) [PMID 29395067]; CELF1 (BioGRID) [PMID 29395067]; CEP85 (BioGRID) [PMID 29395067]; CLPTM1 (BioGRID) [PMID 29395067]; CNOT1 (BioGRID) [PMID 29395067]; CNOT10 (BioGRID) [PMID 29395067]; CNOT11 (BioGRID) [PMID 29395067]; CNOT2 (BioGRID) [PMID 29395067]; CNOT3 (BioGRID) [PMID 29395067]; CNOT4 (BioGRID) [PMID 29395067]; CNOT6L (BioGRID) [PMID 29395067].
CPEB4 interacts with CNOT7 (BioGRID) [PMID 29395067]; CNOT8 (BioGRID) [PMID 29395067]; CNOT9 (BioGRID) [PMID 29395067]; CPEB1 (IntAct) [PMID 26197342]; CPEB2 (BioGRID) [PMID 33961781]; CPEB3 (BioGRID) [PMID 33961781]; DAZL (BioGRID) [PMID 29395067]; DCAF4 (BioGRID) [PMID 37689310]; DCP1B (BioGRID) [PMID 29395067]; DDX1 (BioGRID) [PMID 29395067]; DDX3X (BioGRID) [PMID 29395067]; DDX6 (BioGRID) [PMID 29395067]; DZIP3 (BioGRID) [PMID 29395067]; EDC3 (BioGRID) [PMID 29395067]; EGLN3 (IntAct/BioGRID) [PMID 26972000]; EIF4ENIF1 (BioGRID) [PMID 29395067]; ELAVL1 (BioGRID) [PMID 29395067]; FAM120A (BioGRID) [PMID 29395067, 33961781]; FAM120C (BioGRID) [PMID 29395067]; FAM193A (BioGRID) [PMID 29395067]; FAM98A (BioGRID) [PMID 29395067]; FBXO7 (BioGRID) [PMID 27503909]; FMR1 (BioGRID) [PMID 29395067]; FUBP3 (BioGRID) [PMID 29395067]; FXR1 (BioGRID) [PMID 29395067].
CPEB4 interacts with FXR2 (BioGRID) [PMID 29395067]; G3BP1 (BioGRID) [PMID 29395067]; G3BP2 (BioGRID) [PMID 29395067]; GARRE1 (BioGRID) [PMID 29395067]; GIGYF1 (BioGRID) [PMID 29395067]; GLE1 (BioGRID) [PMID 29395067]; GPBP1 (BioGRID) [PMID 29395067]; GPBP1L1 (BioGRID) [PMID 29395067]; HDLBP (BioGRID) [PMID 36244648]; HELZ (BioGRID) [PMID 29395067]; HOMEZ (BioGRID) [PMID 33961781]; HSPA5 (BioGRID) [PMID 26546435]; HSPA9 (BioGRID) [PMID 26546435]; IGF2BP1 (BioGRID) [PMID 29395067]; IGF2BP2 (BioGRID) [PMID 29395067]; KIAA1671 (BioGRID) [PMID 29395067]; KIF14 (BioGRID) [PMID 31586073]; KRT1 (BioGRID) [PMID 26546435]; LARP4B (BioGRID) [PMID 29395067]; LSM12 (BioGRID) [PMID 29395067]; LSM14A (BioGRID) [PMID 29395067]; MAGED1 (BioGRID) [PMID 29395067]; MARF1 (BioGRID) [PMID 29395067]; MCRIP2 (BioGRID) [PMID 29395067]; MEX3A (BioGRID) [PMID 29395067].
CPEB4 interacts with MEX3B (BioGRID) [PMID 29395067]; MKRN2 (BioGRID) [PMID 29395067]; MOV10 (BioGRID) [PMID 29395067]; NBEAL2 (IntAct) [PMID 29187380]; NDST1 (BioGRID) [PMID 22939629]; NME7 (BioGRID) [PMID 29395067]; NUP42 (BioGRID) [PMID 29395067]; OTUD4 (BioGRID) [PMID 29395067]; PABPC1 (BioGRID) [PMID 29395067]; PABPC4 (BioGRID) [PMID 29395067]; PAIP2 (BioGRID) [PMID 29395067]; PAN3 (BioGRID) [PMID 29395067]; PATL1 (BioGRID) [PMID 29395067]; PHIP (BioGRID) [PMID 31753913]; PRRC2A (BioGRID) [PMID 29395067]; PRRC2B (BioGRID) [PMID 29395067]; PRRC2C (BioGRID) [PMID 29395067]; PUM1 (BioGRID) [PMID 29395067]; PUM2 (BioGRID) [PMID 29395067]; PURG (BioGRID) [PMID 33961781]; R3HDM1 (BioGRID) [PMID 29395067]; R3HDM2 (BioGRID) [PMID 29395067]; RAF1 (BioGRID) [PMID 36244648]; RBM47 (BioGRID) [PMID 29395067]; RBMS1 (BioGRID) [PMID 29395067].
CPEB4 interacts with RC3H1 (BioGRID) [PMID 29395067]; RC3H2 (BioGRID) [PMID 29395067]; RNF43 (BioGRID) [PMID 34702444]; RPL11 (BioGRID) [PMID 29395067]; RPTOR (BioGRID) [PMID 29395067]; RTRAF (BioGRID) [PMID 29395067]; SAMD4B (BioGRID) [PMID 29395067]; SAV1 (IntAct/BioGRID) [PMID 24255178]; SHKBP1 (BioGRID) [PMID 29395067]; SMAP2 (BioGRID) [PMID 29395067]; SMARCA2 (BioGRID) [PMID 31753913]; SMG5 (BioGRID) [PMID 29395067]; SMG7 (BioGRID) [PMID 29395067]; STAU1 (BioGRID) [PMID 36232890]; SYNCRIP (BioGRID) [PMID 29395067]; TAF1 (BioGRID) [PMID 31753913]; TCHP (BioGRID) [PMID 29395067]; TDRD3 (BioGRID) [PMID 29395067]; TDRD7 (BioGRID) [PMID 29395067]; TIAL1 (BioGRID) [PMID 29395067]; TNRC6A (BioGRID) [PMID 29395067]; TNRC6B (BioGRID) [PMID 29395067]; TNRC6C (BioGRID) [PMID 29395067]; TOB1 (IntAct) [PMID 21336257]; TOP3B (BioGRID) [PMID 29395067].
CPEB4 interacts with TRIM25 (BioGRID) [PMID 34781999]; TRIM56 (BioGRID) [PMID 29395067]; TRIM66 (BioGRID) [PMID 31753913]; TRIM67 (BioGRID) [PMID 36215168]; TUT4 (BioGRID) [PMID 29395067]; UBAP2 (BioGRID) [PMID 29395067]; UBAP2L (BioGRID) [PMID 29395067]; UBE3C (BioGRID) [PMID 22939629]; UBQLN2 (BioGRID) [PMID 33277362]; UNK (BioGRID) [PMID 29395067]; UPF1 (BioGRID) [PMID 29395067]; USP54 (BioGRID) [PMID 29395067]; VIM (BioGRID) [PMID 26546435]; VIRMA (BioGRID) [PMID 29507755]; XRN1 (BioGRID) [PMID 29395067]; YARS1 (BioGRID) [PMID 29395067]; YTHDF1 (BioGRID) [PMID 29395067]; YTHDF2 (BioGRID) [PMID 29395067]; YTHDF3 (BioGRID) [PMID 29395067]; ZC3H7A (BioGRID) [PMID 29395067]; ZC3HAV1 (BioGRID) [PMID 29395067]; ZCCHC3 (BioGRID) [PMID 29395067]; ZFP36 (BioGRID) [PMID 29395067]; ZRANB1 (BioGRID) [PMID 35944360].